# sacral dorsal root ganglion Piezo2 neuron, peripheral nervous system

Organism: Homo sapiens
Source: Human Reference Atlas ASCT+B tables
Organ: peripheral nervous system
References: Rostock (2018) https://doi.org/10.1016/j.neuroscience.2017.11.047; https://doi.org/10.1016/j.neuroscience.2017.11.047; Haberberger (2019) https://doi.org/10.3389/fncel.2019.00271; https://doi.org/10.3389/fncel.2019.002711

Protein markers (1):
PIEZO2

Located in: Sacral dorsal root ganglion
